Organism: Homo sapiens
Source: GenCC gene-disease validity submissions

Genes (1):
- PTPN11 (protein tyrosine phosphatase non-receptor type 11): definitive (autosomal dominant, Ambry Genetics); strong (autosomal dominant, Genomics England PanelApp) PMID:11704759 PMID:12529711; strong (autosomal dominant, Labcorp Genetics (formerly Invitae)) PMID:11992261 PMID:21533187; definitive (autosomal dominant, G2P) PMID:11704759 PMID:11992261; 1 more

Disease: Noonan syndrome 1
Identifier: MONDO:0008104
